Organism: Homo sapiens
Source: Enrichr library PFOCR Pathways 2023
Set type: genes read from a pathway figure of a published paper
Resource: https://pfocr.wikipathways.org/

Genes (15):
- BHLHE41 (basic helix-loop-helix family member e41)
- BMAL1 (basic helix-loop-helix ARNT like 1)
- CLOCK (clock circadian regulator)
- CRY1 (cryptochrome circadian regulator 1)
- CRY2 (cryptochrome circadian regulator 2)
- ETV6 (ETS variant transcription factor 6)
- MYF6 (myogenic factor 6)
- NCOA4 (nuclear receptor coactivator 4)
- NR1D1 (nuclear receptor subfamily 1 group D member 1)
- NR1D2 (nuclear receptor subfamily 1 group D member 2)
- PER1 (period circadian regulator 1)
- PER2 (period circadian regulator 2)
- PER3 (period circadian regulator 3)
- PRKAB2 (protein kinase AMP-activated non-catalytic subunit beta 2)
- RORC (RAR related orphan receptor C)

Gene list: PMC7405837 F2
Study: PMC7405837
